# inositol phosphate phosphatase activity (GO:0052745)

Organism: Homo sapiens
Source: miEAA, GO Annotations indirect mature

microRNAs (59):
hsa-miR-16-5p, hsa-miR-3153, hsa-miR-887-5p, hsa-miR-1245a, hsa-miR-6733-5p, hsa-miR-495-3p, hsa-miR-921, hsa-miR-4668-5p, hsa-miR-497-5p, hsa-miR-8062, hsa-miR-17-5p, hsa-miR-503-5p, hsa-miR-4753-5p, hsa-miR-15a-5p, hsa-miR-20a-5p, hsa-miR-424-5p, hsa-miR-519d-3p, hsa-miR-19a-3p, hsa-miR-378a-3p, hsa-miR-410-3p, hsa-miR-450a-1-3p, hsa-miR-15b-5p, hsa-miR-10a-5p, hsa-miR-5692c, hsa-miR-93-5p,
hsa-miR-3913-5p, hsa-miR-340-5p, hsa-miR-450b-5p, hsa-miR-5688, hsa-miR-20b-5p, hsa-miR-195-5p, hsa-miR-454-5p, hsa-miR-4524b-5p, hsa-miR-7-1-3p, hsa-miR-484, hsa-miR-505-5p, hsa-miR-95-5p, hsa-miR-1251-3p, hsa-miR-374b-5p, hsa-miR-4524a-5p, hsa-miR-8079, hsa-miR-3122, hsa-miR-6838-5p, hsa-miR-6513-5p, hsa-miR-374a-5p, hsa-miR-5692b, hsa-miR-320a-3p, hsa-miR-425-5p, hsa-miR-369-3p, hsa-miR-1-3p,
hsa-miR-6739-5p, hsa-miR-646, hsa-miR-4462, hsa-miR-7-2-3p, hsa-miR-6768-3p, hsa-miR-19b-3p, hsa-miR-3606-5p, hsa-miR-106b-5p, hsa-miR-4670-3p
